protein demethylase activity
Sus scrofa, Gene Ontology annotations

Catalysis of the removal of a methyl group from a protein.

Identifier: GO:0140457
Parent terms: is a demethylase activity; is a catalytic activity, acting on a protein
Child terms with annotated genes: histone demethylase activity (29)
Aspect: molecular function
Evidence codes: IBA biological aspect of ancestor; IEA electronic annotation

Genes annotated directly (1):
- RSBN1L (round spermatid basic protein 1 like): enables, IBA

Genes annotated directly: enables, IEA (4):
RIOX1, KDM1A, JMJD6, JMJD1C

Further genes annotated to more specific terms (25):
A0A287A468, A0A287AC28, A0A8W4FPJ7, HR, I3L6E6, I3LDQ8, KDM1B, KDM2A, KDM3A, KDM3B, KDM4A, KDM4B, KDM4C, KDM5A, KDM5B, KDM5C, KDM5D, KDM6A, KDM6B, KDM7A, PHF2, PHF8, RAD23A, RAD23B, RSBN1
